# muscle contraction

Organism: Homo sapiens
Source: Harmonizome dataset GO Biological Process Annotations 2015
Set type: biological process

A process in which force is generated within muscle tissue, resulting in a change in muscle geometry. Force generation involves a chemo-mechanical energy conversion step that is carried out by the actin/myosin complex activity, which generates force through ATP hydrolysis. (Gene Ontology, GO_0006936)

Genes (197):
ACTA1, ACTA2, ACTC1, ACTG2, ADRA1A, AGT, ALDOA, ANK2, ANKRD2, ARG2, ARHGEF11, ASPH, ATP1A1, ATP1A2, ATP1B1, ATP8A2, BBS2, BDKRB2, CACNA1C, CACNA1H, CACNA1S, CACNG1, CALD1, CASQ2, CCDC78,
CERT1, CHRM3, CHRNA1, CHRNB1, CHRNB2, CHRNB4, CHRND, CHRNE, CHRNG, CHUK, CKMT2, CLCN1, CRYAB, CSRP3, DES, DLG1, DMD, DRD1, DRD2, DTNA, EDN1, EDN2, EDN3, EDNRA, EDNRB,
EMD, FKBP1A, FKBP1B, FLII, FXYD1, GAA, GALR2, GAMT, GDNF, GJA1, GJC1, GLRA1, GNAO1, GRK2, HCN4, HOMER1, HRC, HSBP1, HTR1D, HTR2A, HTR2B, HTR7, ITGA1, ITGB5, JSRP1,
KCNE5, KCNH2, KCNIP2, KCNJ12, KCNMA1, KCNQ1, KLHL41, KNG1, LMOD1, LMOD2, LMOD3, LTB4R, MAP2K3, MAP2K6, MB, MKKS, MYBPC3, MYH1, MYH11, MYH13, MYH14, MYH2, MYH3, MYH4, MYH6,
MYH7, MYH8, MYL1, MYL12B, MYL2, MYL3, MYL4, MYL6, MYL6B, MYL9, MYLK, MYLK2, MYOF, MYOM1, MYOM2, MYOT, NDUFS6, NKX2-5, NMUR1, NOS1, OXTR, P2RX2, P2RX3, P2RX6, PABPN1,
PDE4D, PGAM2, PIK3C2A, PIK3CA, PLA2G6, PPP1R13L, PSEN2, PXN, RAP1GDS1, RCSD1, ROCK1, ROCK2, RPS6KB1, RYR1, RYR2, RYR3, SCN1B, SCN2B, SCN3B, SCN4A, SCN4B, SCN5A, SCN7A, SGCA, SLC6A8,
SLC8A1, SLMAP, SMAD5, SMPX, SMTN, SNTA1, SNTB1, SORBS1, SORBS3, SRSF1, SSPN, SSTR2, STAC3, STBD1, SULF1, SULF2, TACR1, TACR2, TAFAZZIN, TBX20, TCAP, TLN1, TMOD1, TMOD2, TMOD3,
TMOD4, TNF, TNNC1, TNNC2, TNNI2, TNNI3, TNNT1, TNNT3, TPCN2, TPM1, TPM2, TPM3, TPM4, TRDN, TRIM63, TSHZ3, TTN, UTRN, UTS2, VCL, VEGFB, VIPR1

Link: http://amigo.geneontology.org/amigo/term/GO:0006936
